CT45A10 (Homo sapiens): relations recorded in curated interaction databases

CT45A10 interacts with CREB3 (IntAct) [PMID 21516116]; CT45A1 (IntAct/BioGRID) [PMID 32296183]; DVL3 (IntAct/BioGRID) [PMID 32296183]; ESR1 (BioGRID) [PMID 33731348]; NOS1AP (IntAct) [PMID 25814554]; RNF123 (BioGRID) [PMID 29676528]; S100B (IntAct) [PMID 21516116]; SDCBP (IntAct/BioGRID) [PMID 25416956, 32296183]; SDCBP2 (IntAct/BioGRID) [PMID 21516116, 25416956, 32296183].